Organism: Mus musculus
Source: CellMarker 2.0
Tissue: Heart muscle
Condition: normal

Marker genes (1):
- Cd86 (CD86 antigen): experiment (PMID 33296652)

Cell type: M1 macrophage, Heart muscle
Cell Ontology: CL:0000863
Papers: Cell-Type-Specific Gene Regulatory Networks Underlying Murine Neonatal Heart Regeneration at Single-Cell Resolution. Cell reports 2020 (PMID 33296652)
